# Ruijs-Aalfs syndrome

Organism: Mus musculus
Source: Alliance of Genome Resources disease annotations
Evidence codes: IEA electronic annotation

A syndrome characterized by genomic instability and susceptibility toward early onset hepatocellular carcinoma that has material basis in homozygous or compound heterozygous mutation in SPRTN on 1q42.2.

Associated genes (1):
- Sprtn (SprT-like N-terminal domain): implicated via orthology, IEA based on SPRTN (Hsa)

Identifier: DOID:0111264
Synonyms: progeroid features-hepatocellular carcinoma predisposition syndrome; RJALS
Parent terms: is a autosomal recessive disease; is a syndrome; is a progeria; is a hepatocellular carcinoma; is a Genomic Instability; is a Growth Disorders
